Set: MP_IMPAIRED_MAMMARY_GLAND_GROWTH_DURING_PREGNANCY
Species: Mus musculus
Database: MSigDB 2026.2.Mm, Mammalian Phenotype Ontology
Description: defect in the extensive and rapid branching of the mammary ducts, expansion of mammary epithelium in the stroma between the ducts with or without abnormalities in nipple maturation in preparation for lactation
Exact source: MP:0012075

Members (9):
Anpep, Cuzd1, Dgat1, Frmd3, Gt(ROSA)26Sor, Igfbp7, Lbh, Skil, Tnfaip3
